acetolactate synthase complex
Gallus gallus, Gene Ontology annotations

A dimeric (a large and a small chain) or tetrameric (two large and two small chains) enzyme complex. Catalyzes the formation of acetolactate from pyruvate.

Identifier: GO:0005948
Synonyms: acetohydroxyacid synthase complex
Parent terms: is a transferase complex; part of cytoplasm
Aspect: cellular component
Evidence codes: IBA biological aspect of ancestor

Genes annotated directly (1):
- ILVBL (ilvB acetolactate synthase like): part of, IBA
